Organism: Mus musculus
Source: Gene Ontology annotations
Aspect: biological process
Evidence codes: IMP mutant phenotype

Genes annotated directly (2):
- Rfx3 (regulatory factor X, 3 (influences HLA class II expression)): involved in, IMP PMID:20413507
- Bad (BCL2-associated agonist of cell death): involved in, IMP PMID:18223655

GO term: positive regulation of type B pancreatic cell development
Any process that activates or increases the frequency, rate or extent of pancreatic B cell development.
Identifier: GO:2000078
Synonyms: positive regulation of pancreatic B cell development; positive regulation of pancreatic beta cell development
Parent terms: is a positive regulation of cell development; is a positive regulation of epithelial cell differentiation; is a positive regulation of multicellular organismal process; is a regulation of type B pancreatic cell development
Regulates: positively regulates type B pancreatic cell development
